Organism: Candidozyma auris
Source: Gene Ontology annotations
Aspect: biological process
Evidence codes: IEA electronic annotation

Genes annotated directly (3):
- B9J08_000704: acts upstream of or within, IEA
- B9J08_001192: acts upstream of or within, IEA
- GCN5 (histone acetyltransferase GCN5): acts upstream of or within, IEA

GO term: transcription initiation-coupled chromatin remodeling
An epigenetic mechanism of regulation of gene expression that involves chromatin remodeling to capacitate gene expression by either modifying the chromatin fiber, the nucleosomal histones, or the DNA.
Identifier: GO:0045815
Synonyms: chromatin-mediated maintenance of transcription; epigenetic maintenance of chromatin in transcription-competent conformation; maintenance of chromatin in transcription-competent conformation; transciptional initiation-coupled chromatin remodeling; transcription initiation coupled chromatin remodeling; transcription initiation coupled chromatin remodelling
Parent terms: is a positive regulation of gene expression, epigenetic; part of transcription initiation at RNA polymerase II promoter
